Organism: Homo sapiens
Source: HumanCyc, ConsensusPathDB

Genes (6):
PGM1, GALM, GALT, GALE, PGM2, GALK1

Pathway: D-galactose degradation V (Leloir pathway)
